# RNA lariat debranching enzyme activity

Organism: Bos taurus
Source: Gene Ontology annotations
Aspect: molecular function
Evidence codes: IEA electronic annotation

Catalysis of the hydrolysis of branched RNA structures that contain vicinal 2'-5'- and 3'-5'-phosphodiester bonds at a branch point nucleotide.

Genes annotated directly (1):
- DBR1 (debranching RNA lariats 1): enables, IEA

Identifier: GO:0008419
Parent terms: is a RNA endonuclease activity producing 5'-phosphomonoesters, hydrolytic mechanism
